Organism: Homo sapiens
Source: HGNC gene groups

Members (8):
- BIRC2
- BIRC3
- BIRC5
- BIRC6
- BIRC7
- BIRC8
- NAIP (NLR family apoptosis inhibitory protein)
- XIAP (X-linked inhibitor of apoptosis)

Gene group: Baculoviral IAP repeat containing (BIRC)
The inhibitor of apoptosis domain - also known as IAP repeat, Baculovirus Inhibitor of apoptosis protein Repeat, or BIR - is a structural motif found in proteins with roles in apoptosis, cytokine production, and chromosome segregation. Proteins containing BIR are known as inhibitor of apoptosis proteins (IAPs), or BIR-containing proteins (BIRPs or BIRCs), and include BIRC1 (NAIP), BIRC2 (cIAP1), BIRC3 (cIAP2), BIRC4 (xIAP), BIRC5 (survivin) and BIRC6.   BIR domains belong to the zinc-finger domain family and characteristically have a number of invariant amino acid residues, including 3 conserved cysteines and one conserved histidine, which coordinate a zinc ion. They are typically composed of 4-5 alpha helices and a three-stranded beta sheet.
Identifier: HGNC group 419
